# abnormal secondary polar body morphology

Organism: Mus musculus
Source: Mouse Genome Informatics, Mammalian Phenotype annotations of single-gene genotypes

any structural anomaly of the small cell formed by the second meiotic division of oocytes; in mammals, the second polar body may fail to form unless the ovum has been penetrated by a sperm cell

Genes whose perturbation gives this phenotype (1):
- Cttn (cortactin): Cttn<Gt(RRS284)Byg>/Cttn<Gt(RRS284)Byg> PMID:20004659

Identifier: MP:0012738
Synonyms: abnormal polocytus secundarius morphology; abnormal second polar body morphology
Parent terms: is a abnormal polar body morphology
